# MP_ERYTHRODERMA

Organism: Mus musculus
Source: MSigDB 2026.2.Mm, Mammalian Phenotype Ontology

exfoliation and widespread, intense reddening of the skin due to inflammatory skin disease

Members (5):
- Ikbkg (inhibitor of kappaB kinase gamma)
- Rag2 (recombination activating gene 2)
- Card11 (caspase recruitment domain family, member 11)
- Loricrin (loricrin cornified envelope precursor protein)
- Trpv3 (transient receptor potential cation channel, subfamily V, member 3)

Exact source: MP:0003454
